Organism: Aspergillus nidulans FGSC A4
Source: Gene Ontology annotations
Aspect: molecular function
Evidence codes: IEA electronic annotation

Genes annotated directly (3):
- ANIA_07034 (inositol monophosphatase family protein): enables, IEA
- ANIA_08546 (putative phosphatidylglycerol specific phospholipase): enables, IEA
- fbp1 (fructose 1,6-bisphosphate 1-phosphatase): enables, IEA

Further genes annotated to more specific terms (148):
- AN1769
- ANIA_00103 (uncharacterized protein)
- ANIA_00137 (glycerophosphocholine phosphodiesterase)
- ANIA_00164 (putative serine/threonine-protein kinase ppg1A)
- ANIA_00392 (endonuclease/exonuclease/phosphatase family protein)
- ANIA_00464 (metallophosphatase domain-containing protein)
- ANIA_00484 (glycerophosphodiester phosphodiesterase family protein)
- ANIA_00564 (putative histidine acid phosphatase)
- ANIA_00605 (phosphatidate phosphatase App1 family protein)
- ANIA_00664 (protein plcA)
- ANIA_00802 (phosphatidate phosphatase PAH1)
- ANIA_00914 (type 2C protein phosphatase PTC6)
- ANIA_00925 (SacI domain protein)
- ANIA_00952 (putative acid phosphatase)
- ANIA_01012 (HAD family hydrolase)
- ANIA_01216 (glycerol-1-phosphatase gppA)
- ANIA_01218 (uncharacterized protein)
- ANIA_01292 (phosphatase PAP2 family protein)
- ANIA_01296 (tRNA ligase)
- ANIA_01330 (uncharacterized protein)
- ANIA_01358 (PP2C family serine/threonine-protein phosphatase)
- ANIA_01671 (phosphatase PAP2 family protein)
- ANIA_01855 (uncharacterized protein)
- ANIA_01873 (uncharacterized protein)
- ANIA_01945 (putative haloacid dehalogenase-like hydrolase)
- ANIA_02008 (phosphatidylglycerophosphatase)
- ANIA_02124 (phosphatase PAP2 family protein)
- ANIA_02145 (uncharacterized protein)
- ANIA_02336 (putative phosphatidylglycerol specific phospholipase C)
- ANIA_02360 (purple acid phosphatase family protein)
- ANIA_02361 (haloacid dehalogenase, type II)
- ANIA_02472 (PP2C family serine/threonine-protein phosphatase)
- ANIA_02476 (metallophosphatase domain-containing protein)
- ANIA_02493 (alkaline phosphatase)
- ANIA_02539 (uncharacterized protein)
- ANIA_02586 (uncharacterized protein)
- ANIA_02637 (endonuclease/exonuclease/phosphatase family protein)
- ANIA_02688 (PAP2 domain protein)
- ANIA_02947 (putative phosphoinositide-specific phospholipase C)
- ANIA_02970 (4-nitrophenylphosphatase)
- ANIA_03132 (putative Zn-dependent hydrolase/oxidoreductase family protein)
- ANIA_03212 (5'/3'-nucleotidase SurE)
- ANIA_03331 (uncharacterized protein)
- ANIA_03636 (phosphatidylinositol-specific phospholipase C)
- ANIA_03841 (putative phosphoinositide phosphatase (Sac1))
- ANIA_03927 (inositol phosphosphingolipid phospholipase)
- ANIA_03947 (DNA-(apurinic or apyrimidinic site) lyase APN1)
- ANIA_04045 (Spo7-like protein)
- ANIA_04055 (acid phosphatase PHOa)
- ANIA_04057 (RNA 5'-triphosphatase domain-containing protein)
- ANIA_04085 (protein phosphatase 2A structural subunit TPD3)
- ANIA_04140 (uncharacterized protein)
- ANIA_04348 (HAD family hydrolase)
- ANIA_04653 (histidine phosphatase family protein)
- ANIA_04736 (DNA-(apurinic or apyrimidinic site) lyase APN2)
- ANIA_04983 (acid phosphatase DET1)
- ANIA_05173 (uncharacterized protein)
- ANIA_05512 (Mg-dependent acid phosphatase)
- ANIA_05751 (putative DNA 3'-phosphatase Tpp1)
- ANIA_05830 (haloacid dehalogenase, type II)
- ANIA_05903 (tyrosyl-DNA phosphodiesterase 1)
- ANIA_05939 (bifunctional metallophosphatase/5'-nucleotidase)
- ANIA_05980 (Rtr1/RPAP2 family protein phosphatase)
- ANIA_06040 (phosphatase YCH1)
- ANIA_06188 (HD domain-containing protein)
- ANIA_06251 (polyphosphatase DDP1)
- ANIA_06325 (putative pyrimidine 5'-nucleotidase)
- ANIA_06362 (putative arsenate reductase (Arc2))
- ANIA_06382 (phosphatidylinositol-specific phospholipase C domain-containing protein)
- ANIA_06562 (NIF domain protein)
- ANIA_06583 (uncharacterized protein)
- ANIA_06678 (fanconi-associated nuclease 1)
- ANIA_07044 (histidinol-phosphatase)
- ANIA_07142 (protein pacA)
- ANIA_07314 (phosphatidylinositol-3,5-bisphosphate 5-phosphatase)
- ANIA_07691 (protein plcB)
- ANIA_07710 (HAD family hydrolase)
- ANIA_07745 (phosphatase family protein)
- ANIA_07918 (putative 2-haloalkanoic acid dehalogenase)
- ANIA_07970 (phosphatidylinositol-specific phospholipase C domain-containing protein)
- ANIA_08053 (putative inositol polyphosphate phosphatase)
- ANIA_08063 (uncharacterized protein)
- ANIA_08288 (SacI domain and endonuclease/exonuclease/phosphatase family protein)
- ANIA_08363 (histidine phosphatase family protein)
- ANIA_08389 (uncharacterized protein)
- ANIA_08555 (uncharacterized protein)
- ANIA_08720 (histidine phosphatase family protein)
- ANIA_08808 (uncharacterized protein)
- ANIA_08812 (putative ABC transporter)
- ANIA_09186 (protein aphA)
- ANIA_09355 (tyrosine-protein phosphatase)
- ANIA_09402 (uncharacterized protein)
- ANIA_09497 (haloacid dehalogenase superfamily protein)
- ANIA_09518 (uncharacterized protein)
- ANIA_10039 (uncharacterized protein)
- ANIA_10064 (uncharacterized protein)
- ANIA_10282 (damage-control phosphatase ARMT1 family protein)
- ANIA_10421 (MBL fold metallo-hydrolase)
- ANIA_10429 (putative Phosphoserine phosphatase)
- ANIA_10446 (metallophosphoesterase family protein)
- ANIA_10532 (metallophosphatase domain-containing protein)
- ANIA_10533 (putative alpha,alpha-trehalose phosphate synthase subunit TPS3)
- ANIA_10563 (alkaline phosphatase)
- ANIA_10714 (phosphatidate phosphatase App1 family protein)
- ANIA_10780 (putative phosphatidylinositol-3,4,5-trisphosphate 3-phosphatase)
- ANIA_10824 (bifunctional fructose-2,6-bisphosphate 2-phosphatase/6-phosphofructo-2-kinase)
- ANIA_10844 (bifunctional nucleoside/nucleotide kinase/histidine phosphatase family protein)
- ANIA_10864 (tyrosine-protein phosphatase)
- ANIA_11023 (putative inositol 5-phosphatase)
- ANIA_11111 (histidine phosphatase family protein)
- bimG
- cdcA (phosphoprotein phosphatase CDC14)
- cnaA
- cnaB (calcineurin regulatory subunit B)
- cyaA
- dspC (tyrosine protein phosphatase YVH1)
- dspD (protein msgA)
- fcpA (protein-serine/threonine phosphatase)
- isn1 (IMP 5'-nucleotidase)
- ltpA (tyrosine protein phosphatase LTP1)
- nemA (Nem1-Spo7 phosphatase catalytic subunit NEM1)
- nimT (tyrosine protein phosphatase nimT)
- orlA (putative alpha,alpha-trehalose-phosphate synthase subunit Tps2)
- pdeA (3',5'-cyclic-nucleotide phosphodiesterase PDE1)
- pdeB (3',5'-cyclic-nucleotide phosphodiesterase PDE2)
- phoC (putative cyclin dependent kinase inhibitor Pho81)
- phyA
- phzA (protein ppzA)
- pld2 (putative phospholipase D (PLD))
- pld3 (phospholipase D)
- pldA (protein pldA)
- pphA
- ppmA (type 2C protein phosphatase PTC7)
- pps1 (tyrosine/serine/threonine protein phosphatase PPS1)
- ppt1 (protein serine/threonine phosphatase PPT1)
- psrA (putative general stress response phosphoprotein phosphatase Psr1/2)
- ptcF (type 2C protein phosphatase PTC5)
- ptcG (type 2C protein phosphatase PTC1)
- ptpA (protein ptpA)
- ptpB (tyrosine protein phosphatase PTP1)
- ptyA (putative tyrosine/serine protein phosphatase)
- qutG
- rai1
- rglC
- sitA (protein sitA)
- ssuA (RNA polymerase II subunit A C-terminal domain phosphatase)
- triA (putative mRNA capping nucleoside-triphosphatase)
- yphA (tyrosine phosphatase family protein)

GO term: phosphoric ester hydrolase activity
Catalysis of the reaction: RPO-R' + H2O = RPOOH + R'H. This reaction is the hydrolysis of any phosphoric ester bond, any ester formed from orthophosphoric acid, O=P(OH)3.
Identifier: GO:0042578
Parent terms: is a hydrolase activity, acting on ester bonds
Child terms with annotated genes: phosphoric diester hydrolase activity (39); phosphatase activity (114); triphosphoric monoester hydrolase activity (1)
